# PMC8410083-elife-65574-fig7-data1.xlsx-KLF10 network-Genes Bound By KLF10 In Their -10 1Kb Region Or Differentially Expressed In WT Vs HepKO Hepatocytes Challenged With High Sugar KLF10

Organism: Homo sapiens
Source: Enrichr library Rummagene transcription factors
Set type: gene sets mined from supplementary tables of open-access papers
Resource: https://rummagene.com/

Genes (808):
AADAT, AAK1, AARS1, AARS2, AASS, ABAT, ABCA4, ABHD5, ACAA2, ACACA, ACACB, ACAT1, ACAT2, ACER3, ACHE, ACLY, ACOT1, ACOT2, ACOT4, ACOT7, ACOX1, ACOX2, ACOX3, ACP2, ACP3,
ACSL1, ACSM3, ACSM5, ACSS2, ACVR2A, ACVRL1, ACY3, ADCY10, ADCY3, ADCY5, ADCY6, ADCY7, ADCY8, ADH4, ADH5, ADHFE1, ADI1, ADK, ADPGK, ADPRH, ADPRM, ADPRS, ADSL, ADSS1, ADSS2,
AGL, AGMAT, AGPAT2, AGPAT5, AGPS, AGXT, AHCYL1, AHCYL2, AK1, AK2, AK3, AK4, AK4P3, AK5, AKR1A1, AKT1, AKT2, AKT3, ALDH1B1, ALDH1L1, ALDH1L2, ALDH2, ALDH3A2, ALDH4A1, ALDH5A1,
ALDH6A1, ALDH7A1, ALDH9A1, ALDOA, ALG13, ALKBH4, ALKBH5, ALKBH7, ALOX12, ALPL, AMACR, AMDHD1, AMDHD2, AMHR2, AMPD2, AMPD3, AMT, AOC2, AOC3, APIP, APRT, ARG1, ARG2, ASAH1, ASAH2,
ASH1L, ASL, ASNS, ASPA, ASPG, ASRGL1, ASS1, ATAD2, ATIC, ATM, ATP1A2, ATP1B1, ATP1B3, ATP2A1, ATP2A2, ATP2B2, ATP2B4, ATP2C1, ATP5F1D, ATP5MG, ATP5MGL, ATP5PD, ATP6V0B, ATP6V1A, ATP6V1E1,
ATP6V1H, ATR, AUH, AURKA, B3GNT3, B4GALT3, B4GALT5, BAAT, BBOX1, BCAT2, BCKDHA, BCR, BDH1, BDH2, BHMT2, BMP2K, BPGM, BRAF, BUB1B, BUB1B-PAK6, C8orf44-SGK3, CACNA1A, CACNA1G, CACNB2, CACNB3,
CACNB4, CACNG7, CAD, CARS1, CASK, CAT, CBR1, CBR3, CBS, CDA, CDC42BPA, CDC42BPB, CDC7, CDIPT, CDK1, CDK8, CDK9, CDKL2, CDKL5, CDO1, CDYL, CERS5, CFTR, CHDH, CHEK2,
CHKA, CHPT1, CIB1, CIB3, CLCC1, CLCN2, CLCN6, CLCN7, CLIC1, CLK3, CMPK1, CMPK2, COMT, COQ2, COQ5, COQ6, CPS1, CPT1A, CPT1C, CRAT, CRLS1, CROT, CSNK1A1, CSNK1E, CSNK1G2,
CSNK2A2, CTPS2, CYBRD1, CYP46A1, DAPK1, DAPK2, DBT, DCLK2, DCLK3, DDAH1, DDAH2, DDX19B, DECR1, DECR2, DGAT1, DGAT2, DGKA, DGKD, DGKH, DGUOK, DHCR24, DHCR7, DHFR, DHFR2, DHRS3,
DHRS4, DHRS4L1, DHRS4L2, DHRS9, DHTKD1, DMGDH, DNM1, DNM1L, DNM2, DOLK, DOT1L, DPAGT1, DPYD, DPYS, DPYSL2, DPYSL5, DTYMK, DYRK1B, DYRK3, EBP, ECH1, ECHDC1, ECHS1, ECI2, EHHADH,
EIF2AK1, EIF2AK2, EIF2AK3, EIF2AK4, ELOVL1, ELOVL6, ENO2, ENO3, ENPP1, ENPP3, ENTPD2, ENTPD5, ENTPD6, ENTPD8, EP300, ERN1, ETNK2, EXT1, FAAH, FADS6, FAH, FAR1, FARS2, FARSB, FASN,
FBP1, FCSK, FIG4, FTCD, FUCA2, FUT1, G6PC1, G6PC2, G6PC3, GAK, GALK2, GALM, GALNT1, GALNT10, GALNT2, GALNT4, GALNT7, GANAB, GANC, GAPDHS, GBE1, GCAT, GCDH, GCK, GCLM,
GCNT4, GDE1, GDPD5, GDPGP1, GFPT1, GFPT2, GGT6, GGT7, GLA, GLO1, GLRX, GLS, GLS2, GLUL, GLYCTK, GMDS, GMPPA, GMPPB, GMPR2, GNE, GNMT, GNPDA2, GNS, GOT1L1, GPAT2,
GPCPD1, GPD2, GPHN, GPT, GPX3, GPX6, GPX7, GRHPR, GSTA1, GSTA2, GSTA3, GSTA5, GSTK1, GSTM2, GSTM4, GSTP1, GSTT1, GSTZ1, GTF3C4, GUK1, H6PD, HAAO, HADH, HADHA, HAGH,
HAL, HAO1, HCN3, HDAC11, HDAC4, HDAC5, HDAC6, HEXA, HGD, HGSNAT, HIPK1, HIPK2, HKDC1, HMGCL, HMGCR, HMGCS2, HPD, HPGD, HS3ST3B1, HS3ST6, HS6ST1, HSD17B11, HSD17B2, HSD17B4, HSD17B6,
HSD17B7, IDNK, IDO2, IMPA2, IMPDH1, IMPDH2, INPP1, INPP4A, INPP5A, INPP5B, INPP5D, INPP5E, INPP5J, INPP5K, INPPL1, IP6K2, IRAK1, IRAK4, ISYNA1, ITPK1, ITPKA, ITPKB, IVD, KALRN, KAT2A,
KAT2B, KATNA1, KCNA7, KCNAB1, KCNAB3, KCNE4, KCNG4, KCNH2, KCNJ8, KCNK5, KCNN1, KCNN2, KCNQ2, KCNQ4, KDSR, KHK, KLC1, KMO, KMT2A, KMT2C, KMT2E, KYNU, LCAT, LCLAT1, LDHD,
LHPP, LIMK2, LIPA, LIPE, LIPG, LMTK1, LMTK2, LPCAT3, LPCAT4, LRAT, LRRK2, LSS, LYPLA2, MAN2A2, MAOB, MAP3K10, MAP3K12, MAP4K2, MAP4K3, MAP4K4, MAP4K5, MAPKAPK2, MAPKAPK3, MARCKS, MARK3,
MARK4, MAST3, MAST4, MAT1A, MAT2A, MAT2B, MBD2, MBOAT1, MCAT, MCCC2, MCEE, MDH1, MDH2, ME2, MGAM, MGAT2, MGAT4B, MGAT5, MGLL, MGST1, MGST3, MKNK1, MKNK2, MLYCD, MMUT,
MOCOS, MOCS2, MOGAT2, MOGS, MPC1, MPC2, MRI1, MTAP, MTERF1, MTHFD1, MTHFD1L, MTHFD2, MTHFD2L, MTHFR, MTHFS, MTMR14, MTOR, MTR, MVD, MVK, NADSYN1, NAGK, NAGPA, NAGS, NAMPT,
NARS1, NCOA3, NDST2, NEK2, NEK9, NIT1, NIT2, NKAIN1, NME1, NME1-NME2, NME2, NME2P1, NME4, NME5, NME6, NMNAT1, NMNAT3, NMRK1, NNT, NOS3, NPR1, NQO1, NQO2, NSDHL, NUDT3,
NUDT4, OAS3, OAT, OCRL, ODC1, OGA, OPLAH, ORAI1, OXSR1, PACSIN3, PADI4, PAFAH1B1, PAFAH1B2, PAH, PAK1, PAK2, PAK3, PAK4, PAK6, PAM, PAOX, PARG, PARP1, PARP10, PARP11,
PARP14, PARP2, PARP4, PARP8, PARP9, PCBD1, PCCA, PCK1, PCK2, PCYOX1, PCYT1A, PCYT2, PDE10A, PDE1B, PDE3A, PDE4A, PDE4B, PDE4C, PDE6B, PDE6C, PDE9A, PDF, PDIK1L, PDSS1, PECR,
PFKFB1, PFKFB2, PFKFB4, PFKM, PFKP, PGD, PGLS, PGM2, PGM2L1, PGM3, PGS1, PHGDH, PHKB, PI4K2B, PI4KB, PIGC, PIGL, PIK3C2B, PIK3CB, PIK3CD, PIK3R1, PIK3R2, PIK3R4, PIM1, PINK1,
PIP4K2A, PIP4K2C, PIP5K1A, PIP5K1C, PIPOX, PKN2, PKN3, PLA2G12A, PLA2G3, PLA2G4F, PLCD1, PLCD3, PLCH2, PLD1, PLD2, PLD3, PLK1, PLK3, PLK4, PMM1, PMPCA, PMVK, PNPLA2, PNPLA6, POC1B-GALNT4,
PPA2, PRDM7, PRDM9, PRDX1, PRDX2, PRKCD, PRKCH, PRKCZ, PRKD2, PRPS1, PSAT1, PSPH, PTPRF, PUS1, PUS7, PYGL, PYGM, QDPR, QPRT, RAF1, RARS1, RBP4, RDH11, RENBP, RIOK1,
RIOK2, RIOK3, RIPK1, RNLS, ROCK1, ROCK2, RPE, RPEL1, RPS6KA3, RPS6KA4, RPS6KB2, RRM1, RRM2, RRM2B, SAMD8, SARDH, SAT2, SBK1, SC5D, SCN4A, SCNN1A, SCP2, SDS, SETD1B, SETD7,
SGK2, SGK3, SGMS1, SGMS2, SGPL1, SGSH, SHMT1, SIAE, SIK3, SIRT6, SLC10A1, SLC16A7, SLC16A8, SLC17A2, SLC17A3, SLC17A7, SLC17A8, SLC1A2, SLC20A1, SLC20A2, SLC23A2, SLC24A3, SLC25A15, SLC25A20, SLC27A2,
SLC33A1, SLC34A2, SLC35B4, SLC35D1, SLC38A1, SLC3A2, SLC44A1, SLC4A11, SLC4A5, SLC6A12, SLC6A13, SLC6A4, SLC6A6, SLC6A9, SLC7A11, SLC7A5, SLC7A6, SLC8A2, SLC9A5, SLC9A8, SLK, SMOX, SMPD1, SMPD2, SMPD3,
SNRK, SOAT1, SOAT2, SPAST, SPHK1, SPHK2, SPTLC1, SPTLC2, SPTSSA, SRD5A3, SRM, SRPK1, ST3GAL1, ST3GAL3, ST3GAL4, ST6GAL1, ST6GALNAC6, ST8SIA3, STK11, STK16, STK3, STK35, STK36, STK4, STK40,
SULF2, SYNJ2, TAOK1, TAOK2, TAOK3, TAT, TBK1, TDG, TDO2, TESK1, TESK2, TK1, TK2, TLK1, TLK2, TMEM37, TNIK, TNKS, TPCN1, TPCN2, TPTEP2-CSNK1E, TRIO, TRPM7, TSSK3, TTBK1,
TYMP, TYW1, TYW1B, UAP1, UCK1, UCK2, UCKL1, UGDH, UGT1A10, UGT1A7, UGT1A8, UGT1A9, UGT2A3, UGT3A1, UGT3A2, ULK1, ULK2, UMPS, UPB1, UPRT, UROC1, UXS1, VDAC3, VRK1, VRK2,
VRK3, WARS1, WNK1, WNK4, YARS1, YARS2, YWHAG, ZFYVE16

Study: PMC8410083
